Organism: Caenorhabditis elegans
Source: WormEnrichr library GO Biological Process AutoRIF Predicted zscore
Set type: genes predicted for the term from their co-expression with genes already linked to it

Genes (200):
Y54G11A.9, C33D9.6, nova-1, aipr-1, sox-2, F12A10.8, ceh-86, F41H10.4, srlf-15, skr-21, unc-62, smp-1, F25G6.1, F09C8.2, C16H3.3, M01E11.1, baz-2, flcn-1, exc-4, prkl-1, madf-2, ekl-4, M01B2.10, lhpp-1, nol-53,
M03D4.4, mtcu-2, vab-23, pxd-1, F35D2.3, tres-1, W10D9.3, let-19, dpy-27, mnp-1, K04B12.2, Y47G6A.9, F52G3.1, T23F11.4, dsh-1, pdcd-2, arx-3, cec-1, bath-9, pro-1, rbm-34, ina-1, srfb-1, rabr-1, F57A8.1,
C29E4.11, C56E6.2, cey-1, lsy-22, let-60, pha-4, flh-2, zig-10, F28B4.4, F57B10.8, bed-2, apb-1, Y49F6C.2, dsl-3, T02C1.2, nfyb-1, nuaf-6, ceh-20, aho-3, fbxc-51, mec-6, ZK512.1, C05C8.5, ugt-60, ces-2,
F32H2.6, F33E2.5, pqn-80, T28F4.1, F20C5.5, T22B7.4, ergi-1, trpp-4, C05D11.13, arx-6, Y54E10A.10, hil-3, cyk-1, C05E11.3, Y47D3A.20, set-33, C17H11.6, T03F1.6, let-607, hmp-1, pros-1, pab-2, F48E3.2, K01A2.4, Y50E8A.5,
Y17G9B.2, somi-1, Y49A10A.2, F59C12.3, emb-30, epc-1, fkb-1, pqn-21, nra-3, Y69H2.1, Y43F8C.7, zfyv-19, ain-1, R148.5, wdr-20, F57G12.1, sto-1, jamp-1, elt-3, Y48G1C.12, syx-3, ceh-27, cki-1, lin-26, F20C5.6,
lin-40, Y65A5A.1, kal-1, cst-1, F58H1.5, C16B8.4, Y17G7B.3, wrm-1, Y73F8A.26, magu-2, lpd-2, irx-1, thoc-2, pptr-1, Y119C1B.10, F43G6.4, cdc-14, pmpl-1, dhcr-7, mtm-1, ham-2, cwn-2, hlh-14, fkb-7, F13C5.2,
pqn-53, afd-1, ceh-16, pot-1, C40A11.6, W06A7.4, EEED8.2, R10E11.6, tcl-2, cutl-2, F55F8.2, unc-130, T12G3.4, chd-1, idh-1, T02E9.5, tex-2, cpg-24, nex-4, xnp-1, ufl-1, hmg-6, K08E5.5, Y73B6BL.12, H06I04.3,
rnf-121, mgl-1, hmg-1.1, C06A5.3, dnc-4, ZK1236.5, apg-1, gldi-4, C18D4.6, mbk-2, ceh-13, usp-48, F52H2.1, B0286.1, ZK809.5, let-418, C55A6.10, F54E7.9, cash-1, mig-22, slc-25A32, C05D9.7, F08F8.10, rgs-5, F32D8.4

Set: N-terminal protein amino acid acetylation (GO:0006474)
